GO term: endoderm formation
Species: Danio rerio
Database: Gene Ontology annotations
Description: The formation of the endoderm during gastrulation.
Identifier: GO:0001706
Parent terms: is a formation of primary germ layer; part of endoderm development
Child terms with annotated genes: endodermal cell differentiation (11)
Aspect: biological process
Evidence codes: IBA biological aspect of ancestor; IDA direct assay; IGI genetic interaction; IMP mutant phenotype; ISS sequence or structural similarity

Genes annotated directly (12):
- acvr1ba (activin A receptor type 1Ba): acts upstream of or within, IDA PMID:16672336; IGI with ZFIN:ZDB-GENO-001214-1 PMID:9651684
- dand5 (DAN domain BMP antagonist family member 5): acts upstream of or within, IMP PMID:15084459
- dusp5 (dual specificity phosphatase 5): involved in, IBA
- dyrk1b (dual specificity tyrosine phosphorylation regulated kinase 1B): acts upstream of or within, IMP PMID:20014342
- eomesa (eomesodermin homolog a): acts upstream of or within, IGI with mixl1 PMID:16198294; IGI with mixl1, gata5 PMID:16198294; IGI with mixl1, gata5, ZFIN:ZDB-MRPHLNO-050818-2 PMID:16198294; IGI with gata5 PMID:16198294; 2 more
- fn1a (fibronectin 1a): acts upstream of or within, IGI with ZFIN:ZDB-GENO-221208-14 PMID:35732225; IMP PMID:35732225
- foxh1 (forkhead box H1): acts upstream of or within, IMP PMID:10996071
- hnf1ba (HNF1 homeobox Ba): acts upstream of or within, IDA PMID:18635606
- lhx1a (LIM homeobox 1a): involved in, ISS
- mixl1 (Mix paired-like homeobox): acts upstream of or within, IMP PMID:10817762; IGI with ZFIN:ZDB-GENO-110502-3 PMID:11092818; IMP PMID:11092818; IGI with eomesa PMID:16198294; 6 more
- pou5f3 (POU domain, class 5, transcription factor 3): acts upstream of or within, IMP PMID:14711414; IMP PMID:14723850
- tdgf1 (teratocarcinoma-derived growth factor 1): acts upstream of or within, IMP PMID:17692308; IMP PMID:9053309; IMP PMID:9651684

Further genes annotated to more specific terms (8):
tmem88a, col12a1b, aplnrb, smad4a, tmem88b, smad2, apela, aplnra
